# cytoskeletal motor activity

Organism: Candida tropicalis MYA-3404
Source: Gene Ontology annotations
Aspect: molecular function
Evidence codes: IEA electronic annotation

Generation of force resulting in movement, for example along a microfilament or microtubule, or in torque resulting in membrane scission or rotation of a flagellum. The energy required is obtained either from the hydrolysis of a nucleoside triphosphate or by an electrochemical proton gradient (proton-motive force).

Genes annotated directly (3):
- MYO1 (myosin 1): enables, IEA
- MYO2 (myosin 2): enables, IEA
- MYO5 (myosin 5): enables, IEA

Further genes annotated to more specific terms (9):
CTRG_02517, CTRG_02518, CTRG_03126, CTRG_04604, KAR3, KIP1, KIP2, KIP3, KIP4

Identifier: GO:0003774
Parent terms: is a molecular_function
Child terms with annotated genes: microtubule motor activity (9)
